Organism: Mus musculus
Source: Alliance of Genome Resources curated wild-type expression
Aspect: anatomical structure

Genes expressed here (125):
- Tbx18 (T-box18): (TS19, immunohistochemistry) PMID:21871065; (TS22, immunohistochemistry) PMID:21871065; 1 more
- Ntn1 (netrin 1): (TS21, knock-in reporter) PMID:40578544; (TS20, knock-in reporter) PMID:40578544; 1 more
- Npr3 (natriuretic peptide receptor 3): (TS19, RNA in situ) PMID:27056912; (TS20, RNA in situ) PMID:27056912; 1 more
- Bcl11b (B cell leukemia/lymphoma 11B): (TS28, western) PMID:42653204; (TS27, western) PMID:42653204
- Irx4 (Iroquois homeobox 4): (TS21, RNA in situ) PMID:11118473
- Fgf16 (fibroblast growth factor 16): (TS28, RT-PCR) PMID:18816849
- Epcip (exosomal polycystin 1 interacting protein): (TS23, RNA in situ) PMID:21267068
- Vcan (versican): (TS20, RNA in situ) PMID:9734475
- Gata4 (GATA binding protein 4): (TS19, immunohistochemistry) PMID:24474767
- Pdgfrb (platelet derived growth factor receptor, beta polypeptide): (TS20, RT-PCR) PMID:20619341
- Shroom3 (shroom family member 3): (TS20, knock-in reporter) PMID:32511952; (TS28, knock-in reporter) PMID:32511952; 1 more
- Lmod2 (leiomodin 2 (cardiac)): (TS27, western) PMID:26487682; (TS28, western) PMID:26487682
- Mybpc3 (myosin binding protein C, cardiac): (TS26, RNA in situ) PMID:9440712
- Megf8 (multiple EGF-like-domains 8): (TS20, knock-in reporter) PMID:32203821
- Miat (myocardial infarction associated transcript (non-protein coding)): (TS28, RT-PCR) PMID:31678627; (TS22, RT-PCR) PMID:31678627
- Vegfb (vascular endothelial growth factor B): (TS20, RT-PCR) PMID:20619341
- Lyve1 (lymphatic vessel endothelial hyaluronan receptor 1): (TS22, immunohistochemistry) PMID:18816838; (TS24, immunohistochemistry) PMID:18816838
- Popdc3 (popeye domain containing 3): (TS28, northern) PMID:10882522
- Vegfc (vascular endothelial growth factor C): (TS20, RT-PCR) PMID:20619341
- Pcdh1 (protocadherin 1): (TS25, RNA in situ) PMID:18729229
- Ephb4 (Eph receptor B4): (TS24, RNA in situ) PMID:7478528
- Tagln (transgelin): (TS24, immunohistochemistry) PMID:37067297; (TS26, immunohistochemistry) PMID:27580238
- Zfpm2 (zinc finger protein, multitype 2): (TS20, RT-PCR) PMID:20619341
- Atic (5-aminoimidazole-4-carboxamide ribonucleotide formyltransferase/IMP cyclohydrolase): (TS23, RNA in situ) PMID:21267068
- Crim1 (cysteine rich transmembrane BMP regulator 1): (TS25, knock-in reporter) PMID:17106887
- Fendrr (Foxf1 adjacent non-coding developmental regulatory RNA): (TS28, RT-PCR) PMID:31678627; (TS22, RT-PCR) PMID:31678627
- Dpf3 (double PHD fingers 3): (TS19, RNA in situ) PMID:18765789
- Lmod3 (leiomodin 3 (fetal)): (TS28, western) PMID:26487682
- Tbx5 (T-box 5): (TS21, RNA in situ) PMID:10373308; (TS21, RNA in situ) PMID:11555635; 1 more
- Fzd8 (frizzled class receptor 8): (TS22, RT-PCR) PMID:24803680
- Lbx1 (ladybird homeobox 1): (TS21, RNA in situ) PMID:12522123
- Speg (SPEG complex locus): (TS26, knock-in reporter) PMID:19118250; (TS19, knock-in reporter) PMID:19118250; 1 more
- Trim55 (tripartite motif-containing 55): (TS28, western) PMID:21185285; (TS28, RT-PCR) PMID:21185285
- Tnnt2 (troponin T2, cardiac): (TS20, immunohistochemistry) PMID:33913477
- Vegfa (vascular endothelial growth factor A): (TS20, RT-PCR) PMID:20619341
- Tjp1 (tight junction protein 1): (TS20, immunohistochemistry) PMID:40593704; (TS22, immunohistochemistry) PMID:40593704; 2 more
- Myl1 (myosin, light polypeptide 1): (TS28, RT-PCR) PMID:7721942; (TS19, RNA in situ) PMID:9689582; 2 more
- Pfkl (phosphofructokinase, liver, B-type): (TS23, RNA in situ) PMID:21267068
- Scn1b (sodium channel, voltage-gated, type I, beta): (TS27, immunohistochemistry) PMID:15721864
- Ppargc1a (peroxisome proliferative activated receptor, gamma, coactivator 1 alpha): (TS23, RNA in situ) PMID:21267068
- Jph2 (junctophilin 2): (TS27, western) PMID:15541368; (TS20, western) PMID:15541368; 6 more
- Myl4 (myosin, light polypeptide 4): (TS22, RNA in situ) PMID:10679931; (TS19, RNA in situ) PMID:9689582; 2 more
- Nppa (natriuretic peptide type A): (TS28, RT-PCR) PMID:26487682; (TS20, immunohistochemistry) PMID:30151366; 4 more
- Hopx (HOP homeobox): (TS20, RNA in situ) PMID:12297045; (TS19, knock-in reporter) PMID:12297045
- Myh7 (myosin, heavy polypeptide 7, cardiac muscle, beta): (TS19, immunohistochemistry) PMID:10679931; (TS22, RNA in situ) PMID:10679931; 1 more
- Myl3 (myosin, light polypeptide 3): (TS20, RNA in situ) PMID:10679931; (TS22, RNA in situ) PMID:10679931
- Calu (calumenin): (TS28, RT-PCR) PMID:14980715
- Actn2 (actinin alpha 2): (TS24, immunohistochemistry) PMID:37067297
- Acta2 (actin alpha 2, smooth muscle, aorta): (TS20, immunohistochemistry) PMID:10409505
- Rhot1 (ras homolog family member T1): (TS28, western) PMID:41834725
- Bvht (braveheart long non-coding RNA): (TS28, RT-PCR) PMID:31678627; (TS22, RT-PCR) PMID:31678627
- Adgre1 (adhesion G protein-coupled receptor E1): (TS20, immunohistochemistry) PMID:39882075
- Vim (vimentin): (TS26, immunohistochemistry) PMID:27580238
- Trim72 (tripartite motif-containing 72): (TS28, western) PMID:20466981
- Katnb1 (katanin p80 (WD40-containing) subunit B 1): (TS19, knock-in reporter) PMID:28791777
- Notch1 (notch 1): (TS21, RNA in situ) PMID:17685488
- Pdgfra (platelet derived growth factor receptor, alpha polypeptide): (TS20, RT-PCR) PMID:20619341
- Wt1 (WT1 transcription factor): (TS20, immunohistochemistry) PMID:21871065; (TS22, immunohistochemistry) PMID:21871065
- Popdc1 (popeye domain cAMP effector 1): (TS23, RNA in situ) PMID:21267068; (TS28, northern) PMID:10882522
- Atp2a2 (ATPase, Ca++ transporting, cardiac muscle, slow twitch 2): (TS28, western) PMID:38166470; (TS28, RT-PCR) PMID:26487682
- Ccnd2 (cyclin D2): (TS19, immunohistochemistry) PMID:24474767
- Myoz2 (myozenin 2): (TS28, RNA in situ) PMID:11114196
- Adipor1 (adiponectin receptor 1): (TS20, RNA in situ) PMID:15939384
- Gja4 (gap junction protein, alpha 4): (TS21, immunohistochemistry) PMID:9285645; (TS20, immunohistochemistry) PMID:9285645; 1 more
- Tnnt1 (troponin T1, skeletal, slow): (TS22, RNA in situ) PMID:19578715; (TS20, RNA in situ) PMID:19578715
- Casp3 (caspase 3): (TS22, immunohistochemistry) PMID:37067297
- Irx5 (Iroquois homeobox 5): (TS21, RNA in situ) PMID:11118473
- Pecam1 (platelet/endothelial cell adhesion molecule 1): (TS26, immunohistochemistry) PMID:27580238
- Angpt1 (angiopoietin 1): (TS20, RT-PCR) PMID:20619341
- Myh6 (myosin, heavy polypeptide 6, cardiac muscle, alpha): (TS22, RNA in situ) PMID:10679931; (TS28, RT-PCR) PMID:26487682; 4 more
- Kcne1 (potassium voltage-gated channel, Isk-related subfamily, member 1): (TS19, knock-in reporter) PMID:12741710
- Slc8a1 (solute carrier family 8 (sodium/calcium exchanger), member 1): (TS22, knock-in reporter) PMID:11344090; (TS28, western) PMID:38166470
- Adm (adrenomedullin): (TS21, knock-in reporter) PMID:11149956; (TS28, RT-PCR) PMID:24123312
- Cacna1c (calcium channel, voltage-dependent, L type, alpha 1C subunit): (TS28, western) PMID:38166470
- Spire2 (spire type actin nucleation factor 2): (TS23, RNA in situ) PMID:21267068
- Th (tyrosine hydroxylase): (TS28, immunohistochemistry) PMID:10974669
- Ca2 (carbonic anhydrase 2): (TS20, immunohistochemistry) PMID:9084825
- Nkx2-5 (NK2 homeobox 5): (TS19, immunohistochemistry) PMID:21871065; (TS26, immunohistochemistry) PMID:24860998; 3 more
- Ttn (titin): (TS28, RT-PCR) PMID:32900999; (TS28, knock-in reporter) PMID:32900999
- Ahsg (alpha-2-HS-glycoprotein): (TS23, RNA in situ) PMID:21267068
- Tmod1 (tropomodulin 1): (TS28, western) PMID:26487682
- Gja5 (gap junction protein, alpha 5): (TS22, immunohistochemistry) PMID:9285645; (TS21, immunohistochemistry) PMID:9285645; 4 more
- Ankrd1 (ankyrin repeat domain 1): (TS23, RNA in situ) PMID:21267068
- Kirrel1 (kirre like nephrin family adhesion molecule 1): (TS19, RNA in situ) PMID:22205279
- Sgo1 (shugoshin 1): (TS23, immunohistochemistry) PMID:28465207; (TS20, immunohistochemistry) PMID:28465207; 1 more
- Vsnl1 (visinin-like 1): (TS28, immunohistochemistry) PMID:22138150
- Adgrg6 (adhesion G protein-coupled receptor G6): (TS19, RNA in situ) PMID:24082093
- Carmn (cardiac mesoderm enhancer-associated non-coding RNA): (TS28, RT-PCR) PMID:31678627; (TS22, RT-PCR) PMID:31678627
- Ryr2 (ryanodine receptor 2, cardiac): (TS28, western) PMID:38166470
- Sh3pxd2b (SH3 and PX domains 2B): (TS20, RNA in situ) PMID:20137777
- Bmx (BMX non-receptor tyrosine kinase): (TS28, RNA in situ) PMID:9323053
- Rhot2 (ras homolog family member T2): (TS28, western) PMID:41834725
- Pdgfb (platelet derived growth factor subunit B): (TS20, RT-PCR) PMID:20619341
- H19 (H19, imprinted maternally expressed transcript): (TS22, RT-PCR) PMID:31678627; (TS28, RT-PCR) PMID:31678627
- Acta1 (actin alpha 1, skeletal muscle): (TS28, RT-PCR) PMID:26487682
- Wdr1 (WD repeat domain 1): (TS19, western) PMID:29654745
- Hand2 (heart and neural crest derivatives expressed 2): (TS20, RNA in situ) PMID:10679931
- Hand1 (heart and neural crest derivatives expressed 1): (TS28, knock-in reporter) PMID:31366290; (TS22, RNA in situ) PMID:10679931; 1 more
- Pdgfa (platelet derived growth factor, alpha): (TS20, RT-PCR) PMID:20619341
- Mtus2 (microtubule associated tumor suppressor candidate 2): (TS20, RNA in situ) PMID:19806667; (TS23, RNA in situ) PMID:21267068; 1 more
- Gja1 (gap junction protein, alpha 1): (TS22, immunohistochemistry) PMID:9285645; (TS19, immunohistochemistry) PMID:9285645; 4 more
- Pitx2 (paired-like homeodomain transcription factor 2): (TS21, RNA in situ) PMID:11180966; (TS27, immunohistochemistry) PMID:25896281; 4 more
- Popdc2 (popeye domain containing 2): (TS28, northern) PMID:10882522
- Kdr (kinase insert domain protein receptor): (TS26, immunohistochemistry) PMID:27580238
- Zbtb20 (zinc finger and BTB domain containing 20): (TS28, western) PMID:38166470
- Itgbl1 (integrin, beta-like 1): (TS23, RNA in situ) PMID:21267068
- Gata6 (GATA binding protein 6): (TS23, immunohistochemistry) PMID:14516673
- Slc1a5 (solute carrier family 1 (neutral amino acid transporter), member 5): (TS23, RNA in situ) PMID:21267068
- Nppb (natriuretic peptide type B): (TS28, RT-PCR) PMID:26487682
- Wdtc1 (WD and tetratricopeptide repeats 1): (TS23, RNA in situ) PMID:21267068
- Scn5a (sodium channel, voltage-gated, type V, alpha): (TS28, immunohistochemistry) PMID:23872634
- Pln (phospholamban): (TS28, western) PMID:38166470
- Gal (galanin and GMAP prepropeptide): (TS21, RNA in situ) PMID:18773496
- Ccn2 (cellular communication network factor 2): (TS22, RNA in situ) PMID:12712324; (TS20, RNA in situ) PMID:12712324
- Trav7d-6 (T cell receptor alpha variable 7D-6): (TS23, RNA in situ) PMID:21267068
- Adamts6 (ADAM metallopeptidase with thrombospondin type 1 motif 6): (TS26, RNA in situ) PMID:41399538
- Hey2 (hairy/enhancer-of-split related with YRPW motif 2): (TS23, knock-in reporter) PMID:12372254; (TS20, RT-PCR) PMID:20619341; 1 more
- 9030622O22Rik (RIKEN cDNA 9030622O22 gene): (TS28, RT-PCR) PMID:31678627; (TS22, RT-PCR) PMID:31678627
- Myl2 (myosin, light polypeptide 2, regulatory, cardiac, slow): (TS20, RNA in situ) PMID:10679931; (TS21, knock-in reporter) PMID:30307112; 2 more
- Myl7 (myosin, light polypeptide 7, regulatory): (TS20, RNA in situ) PMID:10679931; (TS22, RNA in situ) PMID:10679931; 2 more
- Tbx20 (T-box 20): (TS20, RNA in situ) PMID:11118890; (TS27, RNA in situ) PMID:10940636
- Dchs1 (dachsous cadherin related 1): (TS27, knock-in reporter) PMID:40497950; (TS28, knock-in reporter) PMID:40497950
- Ar (androgen receptor): (TS28, western) PMID:24105479
- H2ax (H2A.X variant histone): (TS22, immunohistochemistry) PMID:37067297
- Fzd7 (frizzled class receptor 7): (TS22, RT-PCR) PMID:24803680

Further genes annotated to more specific terms (51):
Nrg1, Mir1a-1, Lum, C3, Srsf10, Jag1, Nos3, Myzap, Fabp4, Atoh8, Msln, Ednra, Pdha2, Atp1b1, Notch2, Mir1b, Nrp1, Dll4, Kcnd2, Mb, Dcn, Pdha1, Slit2, Tll1, Per1,
Tbx3, Plxna2, Echs1, Tnni3, Spred2, Postn, Pcgf1, Lbh, Npr1, Mib1, Vcam1, Wscd1, Hcn4, Tgfb1i1, Fhod3, Gjc1, Pdlim7, Fmod, Itga6, Irx3, Eng, Grk2, Bgn, Mir1a-2, Plekhg5,
Ednrb

Structure: heart left ventricle
Identifier: EMAPA:17337
Parent terms: is a heart ventricle
Child terms with annotated genes: left ventricle endocardial lining (24); left ventricle cardiac muscle (70)
